GO term: phosphomevalonate kinase activity
Species: Mus musculus
Database: Gene Ontology annotations
Description: Catalysis of the reaction: (R)-5-phosphomevalonate + ATP = (R)-5-diphosphomevalonate + ADP + H+.
Identifier: GO:0004631
Parent terms: is a kinase activity; is a phosphotransferase activity, phosphate group as acceptor
Aspect: molecular function
Evidence codes: IBA biological aspect of ancestor; IDA direct assay; IEA electronic annotation; ISO sequence orthology; ISS sequence or structural similarity

Genes annotated directly (1):
- Pmvk (phosphomevalonate kinase): enables, IDA PMID:11792727; IEA; ISS; IBA; 1 more
